# MAP kinase activity

Organism: Candidozyma auris
Source: Gene Ontology annotations
Aspect: molecular function
Evidence codes: IEA electronic annotation

Catalysis of the reaction: protein + ATP = protein phosphate + ADP. This reaction is the phosphorylation of proteins. Mitogen-activated protein kinase; a family of protein kinases that perform a crucial step in relaying signals from the plasma membrane to the nucleus. They are activated by a wide range of proliferation- or differentiation-inducing signals; activation is strong with agonists such as polypeptide growth factors and tumor-promoting phorbol esters, but weak (in most cell backgrounds) by stress stimuli.

Genes annotated directly (2):
- CJI97_002734: enables, IEA
- MKC1 (mitogen-activated serine/threonine-protein kinase SLT2): enables, IEA

Identifier: GO:0004707
Synonyms: ERK1; mitogen activated kinase activity
Parent terms: is a protein serine/threonine kinase activity
